pyrimidine metabolic pathway
Rattus norvegicus, Rat Genome Database Pathway Ontology annotations

Those metabolic reactions involved in the synthesis, utilization and/or degradation of pyrimidines. Cytosine, thymine and uracil - the nucleobases found in nucleic acids, are pyrimidine derivatives.

Identifier: PW:0000032
Parent terms: is a nucleotide metabolic pathway
Child terms with annotated genes: pyrimidine biosynthetic pathway (12); pyrimidine degradation pathway (1)
Evidence codes: IDA direct assay; IEA electronic annotation; ISO sequence orthology

Genes annotated directly (8):
- Dhfr (dihydrofolate reductase): IDA PMID:11502523
- Gda (guanine deaminase): ISO from SMPDB
- Dpys (dihydropyrimidinase): IDA PMID:7626590; IEA from KEGG; ISO from SMPDB
- Upb1 (beta-ureidopropionase 1): IDA PMID:7626590; IEA from KEGG; ISO from SMPDB
- Dpyd (dihydropyrimidine dehydrogenase): IDA PMID:7626590; IEA from KEGG; ISO from SMPDB
- Nt5c2 (5'-nucleotidase, cytosolic II): ISO from SMPDB
- Tyms (thymidylate synthetase): IDA PMID:9894005; IEA from KEGG; ISO from SMPDB
- Dut (deoxyuridine triphosphatase): IDA PMID:3032103; IEA from KEGG; ISO from SMPDB

Genes annotated directly: IEA from KEGG (69):
- Cmpk1 (cytidine/uridine monophosphate kinase 1)
- Ctps2 (CTP synthase 2)
- Dck (deoxycytidine kinase)
- Dtymk (deoxythymidylate kinase)
- Entpd1 (ectonucleoside triphosphate diphosphohydrolase 1)
- Entpd3 (ectonucleoside triphosphate diphosphohydrolase 3)
- Entpd4 (ectonucleoside triphosphate diphosphohydrolase 4)
- Entpd5 (ectonucleoside triphosphate diphosphohydrolase 5)
- Entpd6 (ectonucleoside triphosphate diphosphohydrolase 6)
- Entpd8 (ectonucleoside triphosphate diphosphohydrolase 8)
- Nme1 (NME/NM23 nucleoside diphosphate kinase 1)
- Nme2 (NME/NM23 nucleoside diphosphate kinase 2)
- Nme3 (NME/NM23 nucleoside diphosphate kinase 3)
- Nme4 (NME/NM23 nucleoside diphosphate kinase 4)
- Nme7 (NME/NM23 family member 7)
- Nt5c1a (5'-nucleotidase, cytosolic IA)
- Nt5c1b (5'-nucleotidase, cytosolic IB)
- Nt5c3a (5'-nucleotidase, cytosolic IIIA)
- Nt5e (5' nucleotidase, ecto)
- Nt5m (5',3'-nucleotidase, mitochondrial)
- Nudt2 (nudix hydrolase 2)
- Pnpt1 (polyribonucleotide nucleotidyltransferase 1)
- Pola1 (DNA polymerase alpha 1, catalytic subunit)
- Pola2 (DNA polymerase alpha 2, accessory subunit)
- Pold1 (DNA polymerase delta 1, catalytic subunit)
- Pold2 (DNA polymerase delta 2, accessory subunit)
- Pold3 (DNA polymerase delta 3, accessory subunit)
- Pold4 (DNA polymerase delta 4, accessory subunit)
- Pole (DNA polymerase epsilon, catalytic subunit)
- Pole2 (DNA polymerase epsilon 2, accessory subunit)
- Pole3 (DNA polymerase epsilon 3, accessory subunit)
- Pole4 (DNA polymerase epsilon 4, accessory subunit)
- Polr1a (RNA polymerase I subunit A)
- Polr1b (RNA polymerase I subunit B)
- Polr1c (RNA polymerase I and III subunit C)
- Polr1e (RNA polymerase I subunit E)
- Polr1h (RNA polymerase I subunit H)
- Polr2a (RNA polymerase II subunit A)
- Polr2b (RNA polymerase II subunit B)
- Polr2c (RNA polymerase II subunit C)
- Polr2d (RNA polymerase II subunit D)
- Polr2e (RNA polymerase II, I and III subunit E)
- Polr2f (RNA polymerase II, I and III subunit F)
- Polr2g (RNA polymerase II subunit G)
- Polr2h (RNA polymerase II, I and III subunit H)
- Polr2i (RNA polymerase II subunit I)
- Polr2j (RNA polymerase II subunit J)
- Polr2l (RNA polymerase II, I and III subunit L)
- Polr3a (RNA polymerase III subunit A)
- Polr3b (RNA polymerase III subunit B)
- Polr3c (RNA polymerase III subunit C)
- Polr3d (RNA polymerase III subunit D)
- Polr3e (RNA polymerase III subunit E)
- Polr3f (RNA polymerase III subunit F)
- Polr3g (RNA polymerase III subunit G)
- Polr3gl (RNA polymerase III subunit GL)
- Polr3h (RNA polymerase III subunit H)
- Polr3k (RNA polymerase III subunit K)
- Prim1 (DNA primase subunit 1)
- Prim2 (DNA primase subunit 2)
- Rrm1 (ribonucleotide reductase catalytic subunit M1)
- Tk2 (thymidine kinase 2)
- Txnrd1 (thioredoxin reductase 1)
- Txnrd2 (thioredoxin reductase 2)
- Txnrd3 (thioredoxin reductase 3)
- Uck1 (uridine-cytidine kinase 1)
- Uck2 (uridine-cytidine kinase 2)
- Upp1 (uridine phosphorylase 1)
- Uprt (uracil phosphoribosyltransferase homolog)

Genes annotated directly: IEA from KEGG; ISO from SMPDB (17):
Ak3, Cad, Cant1, Cda, Cmpk2, Ctps1, Dctd, Dhodh, Itpa, Nme6, Rrm2, Rrm2b, Tk1, Tymp, Uckl1, Umps, Upp2
